# SNTB2

Organism: Homo sapiens
Source: miEAA, miRTarBase mature

microRNAs (82):
hsa-miR-15a-5p hsa-miR-4695-5p hsa-miR-6499-3p hsa-miR-497-5p hsa-miR-10a-5p hsa-miR-4779 hsa-miR-4295 hsa-miR-4703-5p hsa-miR-153-3p hsa-miR-4695-3p hsa-miR-624-3p hsa-miR-6736-3p hsa-miR-34a-5p hsa-miR-103a-3p hsa-miR-3689d hsa-miR-7847-3p hsa-miR-548ag hsa-miR-503-5p hsa-miR-6086 hsa-miR-16-5p hsa-miR-5197-5p hsa-miR-155-5p hsa-miR-3680-3p hsa-miR-4524a-5p hsa-miR-4524b-5p
hsa-miR-6890-3p hsa-miR-6516-5p hsa-miR-504-3p hsa-miR-301b-3p hsa-miR-130a-3p hsa-miR-519d-3p hsa-miR-5002-5p hsa-miR-448 hsa-miR-17-5p hsa-miR-33a-5p hsa-miR-3666 hsa-miR-5689 hsa-miR-15b-5p hsa-miR-3942-5p hsa-miR-6787-3p hsa-miR-548ai hsa-miR-33b-5p hsa-miR-3652 hsa-miR-195-5p hsa-miR-377-5p hsa-miR-124-3p hsa-miR-570-5p hsa-miR-4430 hsa-miR-1277-5p hsa-miR-20b-5p
hsa-miR-25-3p hsa-miR-6134 hsa-miR-4537 hsa-miR-454-3p hsa-miR-381-3p hsa-miR-5694 hsa-miR-30b-5p hsa-miR-548ba hsa-miR-106b-5p hsa-miR-130b-3p hsa-miR-5582-5p hsa-miR-300 hsa-miR-4266 hsa-miR-122-5p hsa-miR-20a-5p hsa-miR-93-5p hsa-miR-6880-5p hsa-miR-3622b-5p hsa-miR-6851-5p hsa-miR-4252 hsa-miR-107 hsa-miR-3135b hsa-miR-548an hsa-miR-106a-3p hsa-miR-301a-3p
hsa-miR-455-3p hsa-miR-6838-5p hsa-miR-646 hsa-miR-140-3p hsa-miR-1304-3p hsa-miR-3649 hsa-miR-424-5p
